U87MG
Homo sapiens, Harmonizome dataset CCLE Cell Line Gene Expression Profiles

Human, Caucasian, brain, glioblastoma-astrocytoma cell line Morphology: epithelial-like; Species: human, Caucasian female 44 years old; Tissue: brain; Tumor: glioblastoma-astrocytoma. (BRENDA Tissue and Enzyme Source Ontology, BTO_0002036)

Set type: cell line
Association: gene-cell line associations by differential expression of gene across cell lines
Measurement: gene expression by microarray

High expression (285):
FPR1, FOXL1, C1orf94, IL36B, CARS2, TRAPPC1, LIMK1, KRT79, FHAD1, HCN2, SH3BGR, CSMD2, PPP1R7, VAC14, GFPT2, AP1S1, ANKRD35, ZP1, RNF112, ARHGAP22, LOC100506974, TADA3, LAMTOR5, ADCY8, NDP,
ABR, SH3BGRL3, TMPRSS15, HDLBP, SPOCD1, PDE4DIP, SBSN, INSYN2A, HAS1, CNGA3, ARC, CACNA1C, FHOD1, TRAV40, PALMD, INKA2, DGKG, ATP1A2, RAB27B, ATP6V1F, TIMP4, COPS7A, TSLP, CCDC136, TFE3,
IQSEC2, CD68, HPCAL1, STK40, ZNF385D, AQP9, HECTD3, WBP2, ADGRF4, FSHB, BRI3, NT5DC2, SH2B3, SLC24A2, LOC100505592, VEGFA, CTSA, TUBGCP2, GGT7, IL36RN, SPART-AS1, CC2D2A, SPACA6, LOC100506457, ZNF541,
STAC, CSF3, LRRC8E, TOLLIP, WNT7B, LRRC15, ETV1, MTHFD2L, PTPRN, TMEM158, CORO2B, P2RX6, BMERB1, HS3ST3A1, GPR68, EVC, ITGA5, CALU, HPS1, CCDC107, MMP2, KIF2B, DPCD, PLIN3, SLC35E4,
PLEKHO1, STEAP3, MAP3K20, JOSD2, PNLIPRP3, KCTD4, GPR137, MAP1A, DTNA, STX1A, AGTRAP, IFT43, SPTLC3, SMIM3, TMEM255B, SFXN3, DDA1, TREM1, STC1, TRAPPC12, ARHGDIA, GPN1, ATP6V0D2, FAM131A, UQCC1,
CACNA1A, FKBP8, ECE1, BDKRB1, WFDC3, MTMR4, FAH, AP2M1, CHI3L1, KCNC4, KIF7, ACOD1, UAP1L1, GEM, EBF2, PAPPA2, PAMR1, RAET1E, LOC51145, FASTK, EXOC4, CA9, C3AR1, PSMD9, NRIP3,
BLID, CFAP96, APLN, LTBP1, ANKRD52, SHISAL1, SAMD15, ZNF175, NRXN2, HK1, ZNF365, PI4K2A, BAALC, BAALC-AS2, MPV17, HGS, REEP2, VAT1L, CCDC30, IGHV3-73, SLC20A1, NPHP1, ATOSB, FAM9A, ERGIC1,
C1QTNF1, PHC2, SPATA4, CHPF2, AP2S1, PNPLA3, MAPKAPK3, GSG1, SYNPO, CD276, C8orf48, ENO1, NFIC, ENO2, FDX2, MIR210HG, DYNC1H1, DLST, IL31RA, PLTP, VPS18, NR1H2, ACOX3, LINC00460, MMP14,
GALNT9, RGR, FOXC2, CSF1R, TRIM3, MVP, NEBL, PTPRN2, HOXD-AS2, SYNDIG1, DOCK3, LOC100507353, HMOX1, MAPKAP1, LOC284661, KLF12, ALKBH5, PRKAR2A, PFKFB4, CSTB, PSMD8, MAPRE3, OR11A1, SPMIP2, ILK,
SNAPC2, CDK20, STRIP2, MIR100HG, SHC3, LINC00477, PXN, CTSB, SEMA7A, RGS20, ALDOA, NUDT22, ARSI, CCDC149, GSC2, TAS2R3, FCN2, RAB31, NAPA, WDR1, FDCSP, HAO1, EMC3, TMEM222, VEGFB,
CEP250, APOH, AP1M1, IGFBP1, LMX1A, MT1F, CA12, ST8SIA5, RHOC, COMMD6, SPHK1, RSPH9, FTSJ1, MPP4, TRIO, TCEAL7, CCR1, LOC100507221, B3GAT3, PHEX, MAP2K2, SCAMP4, TSSC4, CD163L1, NIM1K,
LARP6, IFITM10, FMNL3, TMEM207, COL13A1, LOC100130938, SALL1, FTH1, MMP3, ALDH3B1

Low expression (467):
LOC285740, KIR3DL2, OTP, KLHL25, HSD3B2, ENTREP1, LNX2, LOC388780, NPRL3, DNAAF2, PEBP4, USP28, XPO5, CABP7, KLRF1, LOC100507391, ATP6V1G3, BLTP3A, DCST2, PHKA1-AS1, ZNF8, SLC25A6, KRTAP5-9, NR2C1, LOXL4,
ZNF326, MTF2, FGF22, ZNF200, XCL1, BMP4, CACFD1, NSUN5, ARHGEF19, METAP2, BPHL, ABCB1, VAV1, CERS1, KL, SHH, CRAMP1, GEMIN2, CCNB1IP1, MEPE, HINFP, SRL, ACTR6, C1orf52, KCNA10,
KLHL28, ZNF44, ZNHIT6, LOC100128374, SLC5A9, GTF2B, FGL1, TTLL11, EBF4, NAPSB, EPHA10, KRT71, TAL1, ZFP2, TSPOAP1, FMOD, E4F1, YDJC, DDRGK1, WFDC10A, DACT2, CASP16P, THOC6, CCIN, ZNF875,
C6orf62, OR52A1, FGFBP3, SHLD1, PCDHGB5, ZNF567, KYAT3, STK38, PAN3, GAS8-AS1, SLC9A3, LOC154872, BTBD8, TTC16, TAF11, PPM1B, SNRNP48, ZBTB44, ELOVL2, MTMR1, BCL10, FAM76B, NARS2, SPON2, SLC34A1,
ZNF611, RBPJL, VCPKMT, PANK2, MRS2, DPY19L2P3, H1-9P, AQP8, ZNF846, KISS1, OPRPN, UBR2, RNASE2, RNF44, BKGD, LTA4H, RBMXL2, CXCL10, NUP153, IGHV3-72, LOC653160, NSUN7, SPTA1, SC5D, F7,
HRG, VEZT, RESF1, LEFTY1, MAB21L2, DUSP22, RNF169, FGF8, LYPD5, LOC283038, PSKH2, ZNF354A, LOC283887, LOC100507560, FAF1, ZNF441, ABCA11P, RALGAPA1, BPIFB4, CLDN3, LHPP, NNAT, RIOK1, CHRNG, MIS18BP1,
RPL5, TGIF2, OSTCP1, STYX, COL4A4, KDM3B, ZNF562, IFNG, AASDHPPT, SPTB, ZNF461, SCYL2, MUCL1, ZNF383, SUCNR1, LRP5, ZNF3, NAA60, ILRUN, FMO2, MRPL42, LINC02907, FAM185A, TMEM216, ZNF500,
SLX9, ZNF184, ADAMTS9-AS1, DLAT, ZNF260, COLEC11, GLO1, NDUFA12, SACK1F, FPR2, INTS4, TM4SF4, UBE2NL, MS4A15, ZCCHC8, UBE2K, SIX4, DOP1A, WRNIP1, ARHGAP25, SENP6, RBMXL1, ITGAL, LUC7L, LOC100505718,
LRRC8D, TBCC, KRT3, ZNF91, ZNF572, ASCL1, AACSP1, SRP54, PCP4, PROX1, PTPRT, RAB2B, USH1C, ZBED10P, CBX2, LOC157273, UBE4A, TMEM225, POU3F1, SLX4, ADGRG4, ZBTB34, MGC15705, NPAT, ZNF569,
RHPN1-AS1, DLG2, PLXNB1, CEP57, EXD2, UPK1B, ZNF804B, TTLL13, OR6B1, PTBP2, KIF17, MTO1, PRORP, MLC1, PRPF39, HS2ST1, LOC90246, MRPL57, BRPF3, ARL9, LOC100505774, CFAP52, ZC3H13, KCNT1, BAHCC1,
ZNF680, DNAAF1, HMGN3, USP49, DTD2, PHF3, PPCS, DNASE1, SF3B1, CDKN2C, TMEM123, KCNIP3, GRM1, LOC100507480, DRAXIN, KLHDC3, LARGE2, ZNF821, STRN3, SCN2B, ZMYM2, SRPK1, ZSCAN32, TCEAL2, CDH15,
ZNF564, IGHV2-5, HDHD3, ZNF263, LOC389906, KLF14, CCNJL, ZNF124, ZNF536, TRAV9-2, BAZ1A, AGPAT2, UTP14C, PCDH11X, MPPED1, MPHOSPH8, SERPINA5, ENTHD1, TMEM268, LOC284379, CLNS1A, CRLS1, CDNF, CFAP95, EAPP,
TINCR, BPI, KCNJ6, SMO, G2E3, POLR3B, ARMH1, LOC100130548, SNRPB2, FOXS1, UBE2N, GARIN2, APAF1, NME9, ACSL6, MAS1L, CASZ1, ANO4, CALML3, MYO15A, CORO7, SELENOF, GIMAP4, ZNF701, TRMT1L,
RCC2, SIRT5, PPP2R2C, PHIP, PGBDF, NKAPD1, BEST2, IL4R, ZBTB46, LRRC10B, EZHIP, MED17, LINC00052, FASLG, ZNF154, ODR4, ZNF273, LCN12, KLK13, TRAV36DV7, GDF9, APOBEC2, CCL4, SLC43A2, SOS2,
ZNF816, ZNF670, ZNF606, PPP1R15B, STH, HECA, LAMB2P1, COL8A2, TRAP1, OR2H1, NRL, CLUHP3, H2AC15, DUSP15, LOC100506675, ZNF518A, NEFL, SPSB3, PHF14, NHSL1, HCST, ALOX15, SLC22A12, DRC7, OR2J3,
ACOT6, FUBP1, LOC339685, MAB21L4, RAB40C, GZF1, ACY3, TAS2R16, FASTKD5, LOC100507217, NAPB, WNT10B, UBASH3A, TMEM37, PNPLA4, GPR20, ZNF644, GLP2R, RSF1, KIF6, KIRREL2, CLRN3, CCAR1, MSANTD1, ZKSCAN4,
PRAP1, TCN1, ITIH3, RNF2, SCGN, PRRG3, WDR93, MBTD1, ATP2A1, MYH11, HTATIP2, BRSK2, HCG18, F13B, CD200R1, ZNF696, SPN, RIPPLY1, KRTAP9-4, ALDH1L1, ATXN8OS, CACNG3, LRFN1, LDB2, KRR1,
CISH, ATXN7L3B, CHORDC1, A4GNT, CYP3A7, ITPKB, SNRPC, LOC286059, H4C4, ZNF213, SMIM2-AS1, ANKRD49, GPR143, PIGZ, LINC00029, TRIM39, GP1BA, PELI1, FGD4, RC3H1, SLC67A2, CUL5, DYNLT2, TMEM121, GJB4,
NCAPD3, MARCKSL1, L2HGDH, SNX22, PRP4K, PPIL1, TSPYL3, RBM7, MEX3A, PHF2P1, ZNF468, CDYL, PIK3CD-AS1, LMOD2, SAP25, CABLES1, SLITRK3
